Arteriosclerosis (part 2 of 2)
Homo sapiens, Harmonizome dataset DISEASES Text-mining Gene-Disease Association Evidence Scores 2025

An artery disease that is characterized by a thickening and hardening of arterial walls in the arteries. (Human Disease Ontology, DOID_2349)

Set type: disease
Association: gene-disease associations from automated text-mining of biomedical literature
Measurement: association by text-mining

Genes, continued:
ACER2 PRNP NPAS2 ADM2 ATP8B1 GCGR DKK3 TCF3 INPPL1 GFER PRDX5 PDIA3 AQP1 CYP39A1 DUSP5 HDC FOXP1 HRG BBC3 LPCAT2 FRS2 RBM8A COL15A1 SLPI BCL10
TICAM1 CR1 PLCB3 ELOVL2 PDK1 PC THRB PREP PRKCSH CILP2 SRSF2 BIRC3 ANGPT4 DDX17 GPR84 SKP2 ADH5 SLC20A2 ABCC2 ALCAM AIFM2 NFKBIZ CCL26 DDT HNRNPA2B1
STC1 ZBTB46 RPS6 TREML1 MUC1 IL27RA TNFRSF11A PMAIP1 NLRC5 SMAD9 MYOG CARTPT LILRB2 ADORA2B CD70 RECK GFPT1 NCOA1 DOCK1 ASAH2 ADRA1A TPO PYDC1 SERPINA7 TF
MBTPS2 FOSL2 CCL27 PPP1R3B SUMO2 WNT10B TP53BP1 S100A10 PLA2G15 LATS1 CLEC4F FSTL3 KDM6A SEMA6A KDM3A PSAP PGAM5 SCP2 MADCAM1 SLC20A1 FKBP1A LCP2 GHRH NR2C2 CALCOCO2
LOXL1 NCR1 YTHDF2 BAG3 TP53INP1 CYLD CD1E MBOAT7 F2RL3 PTGES3 OMA1 NCK1 ACVR2A CBL OSBPL8 SRSF1 RASD1 GUCY1B1 RBX1 MAP3K3 SURF4 KLRG1 CARD9 CDKN1C SDF4
KCNMB1 ADAMTS2 NUCB2 SYP MAP3K10 SLC22A11 IZUMO1R NTAN1 SLC3A1 PTGES2 CSF3R STEAP3 TRPV5 TXNDC9 DPP8 FERMT3 EGR3 SFRP2 CSF2RB EBF1 MPL GPR183 PHB2 HADH METRN
ADRA1D RHOG CD1A IFITM3 CRTC2 LTBP1 BHLHE40 IL22RA1 CHEK1 MTFP1 PPP1R14A SERPINA5 PRXL2A HNRNPK MYBPHL BECN2 SPIRE2 TPM2 CA9 CYP11A1 GATM UCHL1 KYNU LY75-CD302 LALBA
ALK LY75 PIK3R4 UVRAG NEDD4 MRAS MAP3K11 LPAR6 TRPV2 MLST8 IRF2 HAO1 CTSZ XCL1 EFNA5 PSMB8 FCN3 PDE1A PLA2G6 CFDP1 SFRP4 P2RX3 SARM1 RAP1B PEAR1
COL4A3 SERPINA6 P2RY14 IL20RB MMP19 DENR FLOT1 FBN2 SESN1 EMCN SDCBP GNLY BAK1 YTHDF1 VSIG4 BMPR1A NTF3 CMPK2 IMMT NCOA4 AQP9 SDHA NDST1 SCARA5 DVL1
LIMK1 IGF2BP1 CA4 NEU3 PRKCH ADRA2A RARB KCNK3 S100A6 NNT ESRRG FOXC1 ACAA1 LIN28A FGFR2 TNFRSF14 PELI1 IL36R PLA2R1 TRAT1 MEF2D WT1 PPIB PRDM1 FBLN2
LRG1 PI16 IL20RA CHRD GSDMB KRIT1 CYP3A5 ACTC1 OPRM1 SLCO1A2 CLEC4C FABP7 PODXL SORBS2 EPHB2 HPGD C2 ISL1 ABCC9 CLEC6A TEAD1 F2RL1 BRD3 CD82 KLRD1
WNT11 ADCY5 AOX1 KCNE2 EHHADH ERN2 ITCH VAV2 VASH1 HNRNPD HDAC7 PKD1 BIN1 PTPN2 BANF1 MPPE1 TNFSF8 CD22 FPR3 CYB5A COL6A1 NEDD4L RPS6KA3 PPP1R15A RGS2
SOX6 GNMT YWHAQ NBR1 UBE2I UGT2B7 ADCY10 TIPE2 ENDOG HHIPL1 HCAR3 SECISBP2 SLC39A8 CDK9 MRS2 ITGA8 ADCY9 DAB2 VHL ADAM8 HLA-E SMURF2 SLC25A14 C1QTNF6 BMPR1B
TICAM2 PGD ABCA2 NEO1 MASP1 EFNB1 EPOR MC3R IL3RA DRD2 IRGM MCOLN1 PPY PTBP1 IFNAR2 CUL1 CCN5 HLA-A ACVR1B LECT2 CYP4F3 ITGA1 ACSS1 RB1 MTRR
LRRK2 NCAN MAPKAP1 IL18RAP GH2 SOX17 HRH2 LIFR IL26 GADD45G AOC1 PFKFB1 SLC22A3 SENP1 WNT2 CLEC9A GFM1 CCL3L1 SUCLG2 TRPM4 GPR39 CFI KLRB1 ADORA3 CD3D
STAP1 BUB1B PDE4B CD248 LPCAT1 CREB3 SNRNP70 MFAP5 ARHGAP35 PRKAG2 SIGIRR GAP43 JCHAIN RNASE3 CHGA CAPN10 SLC17A1 SLC39A14 IL2RB COL6A3 PLA2G2E S100A11 MALT1 SLC6A3 CISD1
TUBB ALDH1A2 FSCN1 GHRHR ILF3 DEFA1B LCT IL2RG PPID LSS PER3 EPHX1 VDAC2 F12 PHOSPHO1 CYB5B DAPK1 IREB2 SMURF1 PLK1 CD72 HLA-G RNASE2 GABARAP NAT8
AQP3 IGFBP6 SLC12A3 PRG4 IL31 CRK ACOT1 CD2AP RGS4 TFAP2A SFRP1 OGT CYP2A6 ZBP1 MMP23B UBE2K SLC16A3 TMEM26 SLC1A5 XRCC5 PAX7 SLC5A8 ERBB3 PDK2 VNN1
HSF1 FA2H ABHD2 ACADS BATF RUNX3 RACK1 SPIRE1 RGS10 PLVAP WNT7B TANK SLC51B LPP KCNE1 CNN2 GFRAL SLCO2B1 SKP1 ASS1 ANXA4 HIPK3 ZNF202 MRGPRD XPO1
CR2 MIEF1 MMP11 HNRNPL IL13RA1 WTAP ELMO1 GPR31 TRIM25 TRPM6 CEACAM5 GPR15 FZD5 PTPN6 TREML4 SQOR PJVK GADD45B ADAMTS12 VCP PLA2G2F NRP2 GLRX2 AKR1C3 ARSL
COPS5 ADAMTS8 EFEMP1 RHBDF2 PMVK NEU2 IL12RB2 AGFG1 TNFSF18 GATA5 IER3 GPR4 TMEM11 PFN4 SHMT1 NPM1 ATP2B4 HCAR1 GREM1 BST1 PTHLH MAP2K7 OSBPL5 CYB5R3 MBNL1
SRGN DOCK2 ERCC1 PROC HTR1A AGO1 LGALS1 UGT1A3 CERS4 SIGMAR1 SPNS2 ZYX PAH CDH11 GRK5 TKT HYAL2 UGT1A9 JAZF1 CALM1 HNMT ACADVL STEAP4 HYAL1 BAD
THOP1 MAP3K13 CST4 COLEC12 DUSP6 PFN3 SLIT3 SLC15A1 YTHDC1 LYPLAL1 COX4I2 CRAT PFKP RCOR1 SH3BP5 HAGH RAD51B DNAJB9 CARD10 CTSH THNSL2 HDAC8 GAST MARCHF7 ANGPTL6
FBXW7 TIAM1 AMOT CARM1 CD53 DKK4 EPN2 ATOX1 RGS6 EPCAM IL10RB RTN4R VAV3 SLC27A5 BLVRB PRELP ALKBH1 HTR2B PIGR BST2 TMEM37 RBM20 RAMP1 HBD COL8A2
IFIT2 IQGAP1 UGT2B4 ARHGEF12 YTHDF3 MUC5AC CIRBP PMF1-BGLAP ALDOA GPRC6A SLC23A2 CACNA1D RAB4A CLDN2 HNRNPDL ITGA9 DAPK3 ACVR2B TRPM3 IL17D PFKFB2 HTRA2 SOS1 HK1 APOBR
HAS1 LBR UQCRC1 HNRNPA1 UGT2B15 SLC22A4 CCNE1 AFM FBXL2 CYP11B1 ABCC4 ARID5B SLC17A4 FUT2 PACS2 SECISBP2L AGPAT1 IL17B MITF MARS1 SELENOK WNT7A TNFRSF21 NCOR2 USP7
CALM2 GULP1 DEPTOR G3BP1 OSCAR GP1BB LONP1 PLXNB1 IL36G LTBP2 C9 TMEM170A GRIN2A RPS6KA5 TMEM18 DPP9 SLC11A1 BRDT HLA-DRB5 KAT5 IL17RC CIDEB PLCB1 TBX1 TCF7
AKT1S1 NFKBID MED1 PRSS3 PKD2 RHOC RAMP2 CYBRD1 EPB41 UGT1A5 CPA3 ATG101 HHEX PDE1B SLC1A2 PITRM1 PRODH POR TDG GTPBP4 NQO2 HILPDA AMFR ARHGEF2 CLEC5A
GPAT3 RAB27B WDR5 JAM2 ATG4B GPLD1 RAP2A DAO PAK1 SH3PXD2A SIGLEC10 HDGF PIEZO2 TERF2IP ITPR2 BBOX1 CHDH RYR3 MAZ MARS2 DHODH SSTR2 ATG10 CFHR1 UGT2A3
UGT2B28 HERPUD1 LILRB1 TKTL2 ATG9B TBX20 AICDA ALOXE3 TPM3 KHSRP ADD3 TOP2A TSC22D3 KLRC1 GALP A1BG CEPT1 ALDH4A1 HSPB8 RPS6KA2 GPI SLC25A20 USF2 SERP1 PRKCQ
SOCS5 NAPEPLD SLC29A1 CD52 RAP1A MEST EDEM1 SLC38A3 TAX1BP1 SERPINA10 WASL PLCB2 GPAT4 SENP3 TRH HCN4 CD79A ZNF148 UGT2B11 AFP CA3 TAB3 CNNM2 SLC5A3 FLG2
CCR10 COG1 ZNF609 AFDN PIK3R5 BAMBI UCN NCSTN SULT1E1 NLRP10 MS4A1 ST6GAL1 OSBPL6 EOMES ADCY8 FSHR ICA1L CSNK2A2 UGT2A2 PPP1CC TTC32 WNT3 NPY1R CCL16 PLA2G4C
DEFB103A OAS1 NECTIN2 PRSS1 MARCKS HSPA6 DNAJC3 UTY SLC7A1 MS4A2 UGT2B10 ECH1 PHLDA1 MFSD2A ID2 GPR68 RBP1 TPM4 GJB1 ROBO4 LHCGR EEF1A1 HLA-DQA2 KLK15 KRT1
TIGIT FLG IFNL1 CTSE EBF2 BACH1 KCND3 IFNGR2 RUBCN CACNB2 TNFSF13 CAVIN2 PLPP2 SYNPO CERS5 RPL32 HAS3 XRCC1 DOCK7 PCYT1A GYPC RECQL4 MRPS7 SC5D G0S2
FZD4 LACC1 RGS18 WNK1 MED13 DOT1L PTCH1 ATF6B MAML1 MAP3K12 ADCYAP1 BACH2 SULT1B1 SAR1B ABCA5 IL12RB1 PTPRJ MASP2 STMN1 VMP1 SLC17A3 ACTN4 SCT UGT2B17 ARL15
COL5A2 ITGB7 SULT2B1 TRPM8 MYL4 UBE2N KLF11 SLC25A27 HLA-DRA HOXA9 HNRNPU BMX SLC7A5 CD180 SUZ12 TST SNAP25 SCN10A ATP5F1A RALY ARHGEF7 APOLD1 IHH MAP3K8 AIRE
ATF5 HPR GAS2 BCKDHA BCO2 HMMR TKTL1 NF1 OSGIN1 RARG NGB AXIN2 LGALS8 PTGFR PML FOXA1 MTHFD1 TRIM31 FCER1A ITGB5 FEN1 IL21R TNRC6A SULT1C4 CD3G
ZUP1 OSMR LTBP3 SIGLEC9 SRI ARHGAP18 CHRNA3 IFITM1 FHL2 CEBPE DBH CAMK1D PPP2CA NID2 CEBPG TFR2 ATF1 MUC2 STARD3 GLG1 CPA4 PIAS4 GSTA2 RORB SLC34A1
KCNB1 DYRK1A SLAMF7 SEMA3G MRC2 LGALS9B TWSG1 CTCFL CNDP1 FETUB OASL ITGA6 RASGRP1 CLTC LGALS9C NCOA2 LIAS MGST1 CHAC1 LY86 ST3GAL4 IFI30 EMD CD177 UBC
RO60 KLF9 SYN1 CDC25A SOCS7 PSMB9 MAFG TBX18 CES3 SPRY1 HJV ACTN2 SLC30A10 PSENEN VEZF1 PGC GBP2 P2RX2 PHC3 SULT1A1 CLDN3 KCND2 RPSA F13B COL6A2
ADAMDEC1 CYGB ANO6 RGS7 RNLS HSD17B13 THRSP FN3K ECSIT AGTRAP NFE2L1 REG3A LRRFIP1 ALDH1A1 NCOA3 RGCC MBOAT2 RAB8A PMF1 ORAI3 PKNOX1 COX7A1 BID PEBP1 CD151
TMPRSS6 GBP1 GBP5 HTN3 CA12 PPM1B RGS19 TRIM72 PARP9 NSDHL MUL1 HPSE2 LGALS2 NRAS PYCR1 HIF1AN ALDH3A1 CCL14 DEFB4B BDH1 LPO ACTG1 MYOC PLAAT3 CBX7
RALA JMJD1C AMBRA1 TK2 TOP2B STING1 IL27 ICMT PADI6 SLC2A10 TINF2 BMI1 TPT1 TAAR5 UHRF1 GRB10 FITM2 ACVR1C IL15RA TRDMT1 RAD50 DNAJA1 VAMP7 EFNA2 LPIN2
STX17 MALRD1 SASH1 NKG7 TRPV6 SLC5A11 PDP2 CRHR1 LAIR1 DLL3 POLDIP3 ECM1 NMNAT1 GCAT MARK2 IDI1 ABCB6 DAPK2 GABPB1 COMMD3-BMI1 RAMP3 ERP44 KLF13 STX4 BAAT
SDC3 SLC16A4 SUN1 SULT1C3 SPON1 TOM1 CCND3 NOSTRIN PDP1 PLA2G12A CYB5R1 JAML KLK2 UGDH HADHA DNASE1L3 TMEM201 NLRP4 TRAF4 PFKFB4 MKI67 KALRN CASQ2 ATP10D RBFOX1
CHRM2 ANKRD1 DNM3 P2RY10 SLC22A5 EFS RAB35 TFF3 CALU CLEC4D NAT10 EIF4A3 GZMK PPP1CB PDCD11 HMBS GPR17 NLRX1 QKI AIMP1 BCAN MYDGF TGFB1I1 AUP1 CAMK2A
ADRA1B PDYN SIN3A RGS8 PADI3 ZBTB16 CCDC93 SLC25A1 ATP5F1B BCLAF1 CBX8 IFI44 APC SPPL2A NT5C2 RRAS PDE9A ARF1 PEPD IL17RB IGBP1 RGS12 PARG MUC5B TNFRSF6B
ULK2 LRRC32 SLC27A3 DDX53 MNDA CHST11 GPD1 SPON2 KDM5D ORAI2 RTN4 SPAM1 RGS13 HSPB7 ANKH SYNE1 UBE2S RET MPIG6B TNFRSF17 DEFA1 CHSY1 SDC2 CLCN3 HLA-DQA1
HTR2C MICU1 BRCA2 CD6 LIPF NLRC3 EPN3 NEUROD1 EIF4G1 CELF1 TALDO1 RRM1 CKAP4 CPE SLC44A1 RAB10 OAS2 SEMA3C SLC12A1 TMEM258 SOS2 PROK2 MAPK6 CITED2 DACT1
CIB1 PLP1 IFI44L ACTN1 CD247 TREH CD226 RAD51 ADAM33 NFE2L3 GTF2B MPC1 ITGB4 AK4 GPR42 AGPAT3 NR1D2 HMCES PCTP FGFR3 MFSD2B FOXF1 RGS17 CLIC4 COL12A1
SPR ATXN2 PKP2 SLC6A6 TMEM119 LRRC3 ANXA7 VAMP2 HAAO LTBP4 PCBP1 RAB22A NONO KISS1 SULT2A1 KDM5B RTN4IP1 STK24 ACER1 MARCHF5 MRPS6 NR5A1 HTR1B ATR SORBS1
ADCY3 STIM2 CLTCL1 NPY5R SMARCD1 SLC6A19 PTGDR2 LRP1B APH1A FERMT2 DRD1 PDCD10 JPH2 TJP3 HSD3B1 BTLA GNAI2 BATF3 OTUD7B MVD SEMA3B CNTN3 PLD3 CLPS LOC102723407
SLC25A25 STC2 SAMD8 SMARCAL1 GOLGA2 ENPP7 CEACAM1 LOC112694756 SLC22A2 MTHFD1L UQCRC2 THBS3 SERPINB9 NTF4 YIPF1 CRABP1 CD58 KMO FOLH1 INHBA AACS SCARA3 KCNK6 FZD1 AMPD3
RXRG VPS4A DMP1 CSN1S1 RGS11 TIGAR IFT122 CYTL1 EXO1 CYB5R4 ELOVL1 SLN RHOJ MYL3 BMP8B PDCD6IP ADCY6 CTBP1 DCSTAMP FABP9 HLA-DQB1 RCE1 SMYD2 EFNA4 RAB18
UNG FCAMR TYMS YWHAG EPHA4 HIPK2 MST1 C9orf72 AKAP1 TFE3 RGS21 MTPN PNP AMPD1 ACR SEMA4A HSD17B7 CDO1 SLC22A6 LATS2 CTNS PRMT5 CBX5 LIMS1 SHPK
BTC TACR1 GRK4 PABPN1 MMP26 PAX6 FGL2 TUBA4A FKBP1B SAMHD1 MT1A SHMT2 BRAP GPRC5B CYP26A1 OR6A2 NUS1 IRF6 CCDC92 MSRB2 ELOVL4 NPY2R SLC25A37 SLIT2 PMCH
TNIP1 ADH1B TUBB2A PPP1CA VGLL1 PDSS2 MAT1A PRMT2 APOO TSHR IL17RE SLC12A2 MYH1 SEC61A1 DSP TUBB4B USP20 KDM4A TYMP FXN ZNF436 C1QL4 FAM13A NOSIP SULF1
AURKB PCOLCE GAS1 PHF1 DUOXA1 SETD1A ADD2 TPST1 SLC25A4 YWHAE SYNE2 TNFRSF10D ARL4C LGR5 TIPARP ACP1 TBX2 KCNN2 GAD2 RXRB DSG2 TMBIM6 B3GALT4 GFI1 KMT2A
IL36B PPM1K FH WIF1 B4GALT5 DR1 SLC23A1 CAPNS1 CSF2RA FCAR MS4A6A GAL MAP2 MMRN1 CYB5R2 ADRA2C ITIH3 CRIP2 FCGRT SMOC2 THRA OXGR1 CD300A NDUFS4 GPR85
DLX5 DNASE2 TPST2 PNPLA5 MAFF BCAT2 CYB5R5 VDAC3 DSC2 IGF2BP3 BCL2L13 DHX9 PARL ATP6V0D2 ASPN PCOLCE2 MBNL2 ARHGAP42 A1CF LGR6 GYPB SLC18A2 PTH1R FMR1 NSUN2
SUMO4 MAN2C1 PDE7A ICAM4 BAZ1A COX5B OXA1L ZFYVE9 DAGLB GREM2 ME1 RGS20 DHRS9 SLC30A7 HES5 TBX3 SOCS6 FXR1 NUMBL CALB1 MAPK4 HTN1 PKLR OMD KRT76
LILRB4 RRAD IL36A GPR37 LACTB MICB TXLNA ASL CDC25C COX5A FBP1 STARD4 CRYAB H2BC5 HOPX MGAT1 SLCO1C1 SOX10 E2F3 PLB1 DLGAP4 KLF1 SESN3 ATP5PO PCLAF
ADGRE2 EEF2K SLC1A3 SPIC ADAM19 CKLF PAQR3 MYL6 LAX1 C1QTNF7 YWHAB SLC34A3 IRX3 ITGB1BP2 LIMA1 H2BC4 CCAR2 APOL2 CLCF1 BCAT1 DFFB MAP3K4 RPL19 PNPLA8 GNAS
SCNN1A IRF2BP2 TNFRSF10C APOL6 HOXC6 LDAH ATP5PF CBR1 HSD3B7 B4GALT6 ABCA8 SUOX GRP SLC16A9 DNM1 GZMM BTG2 PPP1R12B ABCA4 UBE2Z MREG ITGB8 SGPL1 GNA15 EDIL3
AKAP6 MAP3K6 USP36 CCM2 CNN3 TRIM65 CDK7 PPM1A MMAB NCR3 UFM1 STEAP1 MARK4 AGGF1 OR2H2 ATP1A4 FDX1 MSX1 WWP1 HVCN1 SMYD3 TNFRSF8 ATP5IF1 MAML3 PHLPP1
ZNF423 CLEC4M GPR78 STX5 GSTM3 RASAL1 HEYL EFNB3 ITGA3 REST WNT2B ATP1A1 KCNJ1 DUSP10 POLR2A PIR WDR1 MAT2A GP2 AK2 MAML2 LYPLA1 ATP2A1 NISCH ASPH
SOX4 SLC6A13 NUMB ADH1A PRMT3 TCF20 ASPG GDF5 SLC22A1 LAT H2BC13 TUBA1B MESP1 CA6 SLC5A7 H2BC3 GAD1 MBNL3 ANKRD52 WIPI1 MPHOSPH9 ERCC2 KLF7 AOAH GPD2
HLA-DPA1 FMO1 DPP7 CLTRN PRKAR2B MCF2 CSTB ADAMTS16 STRN CNTFR CDC37 PLD1 GPR19 LCP1 RBM15 KDM4B P2RX5 RBFOX2 PARP10 MYOM2 ATP1B1 LAMC1 LRRC8A OXR1 DDC
KLK11 ACOX2 CASS4 SLC46A1 IFNL3 DCX AADAC GART ITIH1 PLXNA4 ZFP36L1 IL13RA2 KLRC2 H2BC15 LAMB1 STRA6 ALAS1 ARHGEF3 ST14 PLA2G12B CUX1 KRT8 SLC24A4 WNT5B MX2
PGK2 FUT7 PDLIM1 CSRP2 FKBP8 DNAH12 GIT1 CORO1A TXNDC5 RTL10 MEIS1 SH2D1B CCL4L2 UTS2B RASGRP2 TNXB PSMB10 NAAA LIN28B H2BC11 RYK CLIC1 C4BPA IRX6 PLXNA1
TRPV3 PPP1R10 SHROOM3 H2BC14 CTSF PVR NEDD8 PALMD CARD11 TSC1 ZNF569 PGLYRP2 H2BC17 USP14 TNFAIP8 SAV1 NDRG1 TRIM32 SSB LLGL1 MAFK AKAP12 SMOC1 L1CAM PALLD
ZNF629 IKZF1 GPR27 SLC25A44 ZNF501 SRSF6 NLK H2BC9 PCSK2 NEGR1 AMOTL1 SULF2 SCGB1A1 ANXA3 ZNF763 ZNF44 SIK3 PFKL HBS1L PLEC NKX6-2 MAP3K2 PLK2 PAX5 NPNT
PAF1 SPTAN1 SLC60A2 LDHC ATP1A3 MMP27 CLEC11A PLPP1 LCOR SNAP47 MEGF10 NFIX CNMD SMAD1 BAG1 NEFH SLC44A2 EDEM2 OAS3 TXNRD3 HSPA12B LAMA2 MAPKAPK5 ELF3 USP18
PLEKHF1 TGM1 PARP14 TOR1A JUNB TOP1 YARS1 VIRMA DCD CAMK2B API5 PDIA4 SDHAF2 COL10A1 BRCC3 POLR2D MYH7B UBE2G2 S100A13 KCNJ5 PTPRN POLG LGR4 CHRM3 PIAS3
NMNAT2 CPB1 GLIS3 DNMT3L C1orf105 VAPA CREB5 RNASEL SSH2 U2AF1 HAPLN1 CREB3L4 POU2F1 NR2F6 CD79B DYSF PIN4 TREX1 STXBP5 WNT16 H2BC12 CES2 AGXT APBB1IP SLAMF8
C6 H2BW1 PSMB5 DSC3 AURKA CDC20 HOMER1 H2BW2 ETHE1 HHIP H2BC18 MYCN PGM1 RGMA NADK LGALS12 EXT1 CSPG4 NDUFB8 KAT8 SFTPC ZNF580 H2BC1 NFYC WWP2
DEFA3 GGCT ECHDC1 EDA APLP2 ERFE CYP26B1 SORCS1 PLXNB2 SMARCA5 CAPN6 AANAT CASP10 GJB6 DAGLA NRGN YTHDC2 ADRA2B ADAMTS15 SPARCL1 DAG1 RND3 GGT5 SPATA6 CRABP2
AKR1A1 MSRB1 PGAM1 BLM GOT1 MZB1 SLC38A9 GPR65 VPS51 NRL ABHD16A PSMA6 PHLPP2 LY6E IFI35 SMARCD3 NEIL3 SALL1 GRIA1 SGPP1 ACTG2 C7 CLDN11 PDCD6 TCHH
ATP6V0E2 LPIN3 UBA1 SETMAR SP100 BRINP3 PTPRN2 DLC1 SLC25A6 COL14A1 SLC6A11 DPYSL2 TREML2 RSPO3 AKAP13 EIF4A1 TMEM106B ITGA7 LRP4 PCYT2 MS4A3 TPSAB1 PEG10 PMP2 CSAD
ZFYVE1 C1QTNF4 GSTA3 AGBL2 CDC25B PRG2 SLC30A1 IMPDH2 ERG RRM2 ADGRA2 PLOD1 MANF CACNA1H ABCA12 LYZL1 AVPR2 CD207 MPEG1 SRM GLP2R IGSF6 RAB7A IRX1 SIGLEC5
SLC6A2 TUBA3D SFPQ TAT SERPINB10 ADH4 NCKAP1L IL4I1 GPR75 RCN2 ATP2A3 ATG9A CARD14 DHRS11 HOXA3 KPNA1 GSTO2 NR2F1 GZMH GSS MTUS1 IL5RA CCNB2 CD160 TBC1D1
DUSP4 SYNGAP1 BCL11A COBLL1 CDIP1 DLD SLC16A8 SYVN1 OTC CSNK1A1 ANK2 NEUROG3 BET1 KDM2B FZD2 PPT2 BLMH
